Organism: Danio rerio
Source: FishEnrichr library GO Biological Process 2018
Set type: genes annotated to a Gene Ontology biological process

Genes (13):
ap3d1, cacng2a, cacng2b, cacng3a, cacng3b, cacng4a, cacng4b, cacng5a, cacng5b, cacng7a, cacng7b, cacng8a, cacng8b

Gene set: neurotransmitter receptor transport, postsynaptic endosome to lysosome (GO:0098943)
